regulation of transferase activity (GO:0051338)
Caenorhabditis elegans, WormEnrichr library GO Biological Process AutoRIF

Set type: genes linked to the term through PubMed papers that mention both

Genes (72):
- age-1 (Phosphatidylinositol 3-kinase age-1)
- akt-1 (Serine/threonine-protein kinase akt-1)
- anmt-1 (Nicotinamide N-methyltransferase)
- atf-7 (Transcription factor atf-7)
- C30H6.8 (protein-disulfide reductase)
- cdc-42 (Cell division control protein 42 homolog)
- cdk-8 (Cyclin-dependent kinase 8)
- cic-1 (Cyclin-C)
- ckk-1 (Calcium/calmodulin-dependent protein kinase kinase)
- cmk-1 (Calcium/calmodulin-dependent protein kinase type 1)
- crh-1 (CREB homolog crh-1)
- daf-15 (Raptor N-terminal CASPase-like domain-containing protein)
- daf-16 (Forkhead box protein O)
- daf-2 (Insulin-like receptor subunit beta;Protein kinase domain-containing protein;receptor protein-tyrosine kinase)
- dop-3 (Dopamine receptor 3)
- dpy-22 (Mediator of RNA polymerase II transcription subunit 12)
- drh-3 (Helicase ATP-binding domain-containing protein)
- eat-4 (Major facilitator superfamily (MFS) profile domain-containing protein;putative vesicular glutamate transporter eat-4)
- ego-1 (RNA-directed RNA polymerase)
- ekl-1 (Tudor domain-containing protein)
- elt-2 (Transcription factor elt-2)
- gld-2 (Poly(A) RNA polymerase gld-2;polynucleotide adenylyltransferase)
- gld-3 (Defective in germ line development protein 3)
- glr-1 (Glutamate receptor 1)
- gly-12 (Alpha-1,3-mannosyl-glycoprotein 2-beta-N-acetylglucosaminyltransferase)
- gly-13 (Putative alpha-1,3-mannosyl-glycoprotein 2-beta-N-acetylglucosaminyltransferase)
- gly-14 (Alpha-1,3-mannosyl-glycoprotein 2-beta-N-acetylglucosaminyltransferase)
- grk-2 (G protein-coupled receptor kinase 2)
- gsp-1 (Serine/threonine-protein phosphatase PP1-alpha)
- gsp-2 (Serine/threonine-protein phosphatase PP1-beta)
- hlh-30 (Helix-loop-helix protein 30)
- hpo-11 (Protein kinase domain-containing protein)
- kin-10 (Casein kinase II subunit beta)
- lars-1 (Leucine--tRNA ligase)
- let-19 (Mediator of RNA polymerase II transcription subunit 13)
- let-23 (Receptor tyrosine-protein kinase let-23;receptor protein-tyrosine kinase)
- let-60 (Ras protein let-60)
- lin-1 (ETS domain-containing protein)
- lin-11 (Protein lin-11)
- lin-12 (lin-12/Notch intracellular domain)
- lin-3 (EGF-like domain-containing protein;Protein lin-3)
- lin-45 (Raf homolog serine/threonine-protein kinase)
- mafr-1 (Repressor of RNA polymerase III transcription MAF1)
- mdl-1 (Mad-like protein 1)
- mls-1 (T-box transcription factor mls-1)
- mml-1 (BHLH domain-containing protein;Protein WBSCR14 homolog)
- mpk-1 (Mitogen-activated protein kinase mpk-1)
- mrck-1 (Serine/threonine-protein kinase mrck-1;non-specific serine/threonine protein kinase)
- mrp-1 (ABC-type glutathione-S-conjugate transporter)
- mxl-2 (Max-like protein homolog 2)
- nca-2 (Ion transport domain-containing protein)
- ndk-1 (Nucleoside diphosphate kinase)
- nhr-62 (NR LBD domain-containing protein;Nuclear hormone receptor family member nhr-62)
- nprl-2 (Nitrogen permease regulator 2)
- nsy-1 (Mitogen-activated protein kinase kinase kinase nsy-1;mitogen-activated protein kinase kinase kinase)
- pha-4 (Defective pharyngeal development protein 4)
- pkc-3 (Protein kinase C-like 3)
- pmk-1 (Mitogen-activated protein kinase pmk-1)
- rbr-2 (Lysine-specific demethylase rbr-2)
- rheb-1 (GTP-binding protein Rheb homolog 1)
- rnp-8 (RRM domain-containing protein)
- sds-22 (Protein phosphatase 1 regulatory subunit SDS22 homolog)
- sek-1 (Dual specificity mitogen-activated protein kinase kinase sek-1)
- skn-1 (BZIP domain-containing protein;Protein skinhead-1)
- sma-2 (Dwarfin sma-2;MH2 domain-containing protein)
- sur-2 (Mediator of RNA polymerase II transcription subunit 23)
- swsn-4 (SWI/SNF chromatin remodeling complex core catalytic subunit swsn-4)
- szy-2 (Protein phosphatase inhibitor 2)
- tir-1 (ADP-ribosyl cyclase/cyclic ADP-ribose hydrolase;NAD(+) hydrolase tir-1;Sterile alpha and TIR motif-containing protein 1)
- trx-3 (protein-disulfide reductase)
- unc-77 (Sodium leak channel NALCN)
- zyg-1 (putative serine/threonine-protein kinase zyg-1)
